Ikzf2
Mus musculus, miEAA, TransmiR Transcription factors precursor

microRNAs (12):
mmu-mir-101c, mmu-mir-3057, mmu-mir-3077, mmu-mir-340, mmu-mir-6236, mmu-mir-664, mmu-mir-678, mmu-mir-693, mmu-mir-6990, mmu-mir-7030, mmu-mir-7687, mmu-mir-8107
